CEFAMANDOLE SODIUM
Homo sapiens, DGIdb

Targets (14):
- PTPN7 (protein tyrosine phosphatase non-receptor type 7): DTC
- POLK (DNA polymerase kappa): DTC
- APEX1 (apurinic/apyrimidinic endodeoxyribonuclease 1): DTC
- PLK1 (polo like kinase 1): DTC
- POLI (DNA polymerase iota): DTC
- EHMT2 (euchromatic histone lysine methyltransferase 2): DTC
- GLS (glutaminase): DTC
- PIN1 (peptidylprolyl cis/trans isomerase, NIMA-interacting 1): DTC
- KDM4A (lysine demethylase 4A): DTC
- POLB (DNA polymerase beta): DTC
- WRN (WRN RecQ like helicase): DTC
- BAZ2B (bromodomain adjacent to zinc finger domain 2B): DTC
- POLH (DNA polymerase eta): DTC
- TDP1 (tyrosyl-DNA phosphodiesterase 1): DTC
